Phenotype: abnormal first pharyngeal pouch morphology
Species: Mus musculus
Database: Mouse Genome Informatics, Mammalian Phenotype annotations of single-gene genotypes
Description: any structural anomaly of the first endodermal branchial pouch located between the first and second branchial arches; in mammals, the first pouch elongates to form a diverticulum known as the tubotympanic recess; the distal portion of this recess expands to reach the first branchial groove and form the middle ear cavity (aka tympanic cavity) and mastoid antrum; its proximal part remains tubular and forms the auditory tube (aka Eustachian or pharyngotympanic tube), which forms a communication between the nasopharynx and tympanic cavity
Identifier: MP:0013222
Synonyms: abnormal 1st branchial pouch morphology; abnormal 1st pharyngeal pouch morphology; abnormal first branchial pouch morphology
Parent terms: is a abnormal pharyngeal pouch morphology

Genes whose perturbation gives this phenotype (1):
- Eya1 (EYA transcriptional coactivator and phosphatase 1): Eya1<tm1Rilm>/Eya1<tm1Rilm> PMID:10471511
